Organism: Homo sapiens
Source: ChEA3, Enrichr query co-occurrence library
Content: the 300 genes that most often appear with the factor in gene lists submitted for enrichment analysis

Co-occurring genes (296):
MYC, NCOA3, CDKN1A, EGFR, STAT3, CCND1, PTEN, AKT1, JUN, SMAD3, CTNNB1, EP300, HIF1A, BRCA1, CDKN2A, FOS, RB1, ESR1, STAT1, BCL2, EGR1, NOTCH1, MAPK1, PARP1, PIK3CA,
CDK4, NFKB1, SMARCA4, ATM, MDM2, CREBBP, CDK2, VEGFA, ERBB2, SP1, PCNA, HSP90AA1, SRC, PLK1, FN1, RELA, CREB1, FGFR1, AURKB, NR3C1, POLR1B, CDKN1B, SMAD4, HDAC1, HSPA8,
E2F1, GSK3B, CHEK2, IGF1R, CDK1, ETS1, PIK3R1, PPARG, PKN1, TGFBR2, PXDN, APP, KRAS, SHC1, ABL1, HOOK2, YWHAZ, TGFB1, CD44, BHLHE40, ACTB, DNMT1, VIM, CEBPB, DDR2,
FYN, AKR1B1, EZH2, LRIG1, NFKBIA, CHEK1, ICAM1, SMAD2, FASN, TRIM28, TOP2A, RUNX1, FOXO3, THBS1, DDIT4, PRKDC, HSPB1, GNAS, FANCA, EPRS1, CCNB1, HMGA1, MSH6, CCNA2, TCF7L1,
ERBB3, HMOX1, FZR1, GAPDH, GNPDA1, BRCA2, CDK6, PTK2, MMP2, CXCR4, RNASE1, NFKB2, IKBKB, NFE2L2, MET, BAX, MAPK14, HSPA5, RHOA, MYB, FOXO1, APOE, HSP90AB1, APC, CCND2,
PTGS2, NPM1, PRKCD, NRAS, TUBB2A, HSPA4, FOSL1, MAPK3, BCL2L1, MYH9, MTOR, AURKA, FLNA, CEBPA, S100A4, GADD45A, CASP8, PDPK1, ANXA2, PRKCSH, UBC, CDC20, LMNA, KIT, CDC25A,
PRKCA, HSPA1A, SERPINE1, HDAC2, MCM7, BIRC5, GATA3, PRNP, JUND, MCL1, ARID1A, MAPK8, HSPD1, CASP3, SQSTM1, GATD3, TCF7L2, GRB2, CALR, RNASE3, COL1A1, IL1B, SOX2, KLF4, ITGB1,
YWHAE, BCL6, NF1, MCM3, MKI67, SOX4, POLR1G, MSH2, YWHAB, PKM, H2AX, TFAP2A, TRAF3, POLR1A, MYBL2, SIRT1, NCOR1, SYK, MAP3K1, IL6, RRM2, ANXA1, JUNB, PML, GNAI2,
NCOR2, MAP2K1, IGFBP3, CEBPD, CAT, MRPS7, ATF3, SOX9, NOTCH2, POLR2A, RARA, REXO2, CSNK2A2, TNF, LMNB1, HHAT, CAV1, MAX, SNCA, IRF1, FGFR2, MCM6, SREBF1, AHNAK, SLC2A1,
SRCAP, FHL2, HRAS, SOD2, JAK1, PTPN6, IQGAP1, FGFR3, PTPN1, CCL2, RGS2, MTHFD2, GATA2, MMP9, STMN1, MCM5, VDR, FOXM1, CDC42, LDHA, CCN2, GRN, CALM1, HNRNPU, MLH1,
BID, LEF1, YY1, LYN, E2F2, TUBA1A, TFRC, CSNK1A1, MAPK9, KPNA2, ABCB1, TFDP1, AHR, ENO1, ZFP36, G3BP1, DNMT3A, TNFRSF1A, HMGB1, TNFAIP3, FAT1, TXNRD1, PDGFRB, SMC1A, PABPC1,
GADD45B, NUCLEOLIN, SMC4, SGK1, PMAIP1, PHGDH, TGFBR1, ID2, EIF4G1, MUC1, NR5A1, CBL, SMARCC1, STAT6, JAK2, TERT, BRAF, LDLR, BCL3, PLAU, EEF1A1

Transcription factor: TP53 (tumor protein p53)
